# sedoheptulokinase activity

Organism: Xenopus tropicalis
Source: Gene Ontology annotations
Aspect: molecular function
Evidence codes: IBA biological aspect of ancestor; IEA electronic annotation

Catalysis of the reaction: ATP + sedoheptulose = ADP + 2 H+ + sedoheptulose 7-phosphate.

Genes annotated directly (1):
- shpk (sedoheptulokinase): enables, IEA; IBA

Identifier: GO:0050277
Parent terms: is a kinase activity; is a phosphotransferase activity, alcohol group as acceptor
